mitochondrial mRNA catabolic process
Drosophila melanogaster, Gene Ontology annotations

The chemical reactions and pathways resulting in the breakdown of mRNA transcribed from the mitochondrial genome and occurring in the mitochondrion.

Identifier: GO:0000958
Parent terms: is a mitochondrial RNA catabolic process; is a mRNA catabolic process
Aspect: biological process
Evidence codes: IBA biological aspect of ancestor; IMP mutant phenotype; ISS sequence or structural similarity

Genes annotated directly (2):
- CG31759 (uncharacterized protein): involved in, ISS
- PNPase (Polynucleotide phosphorylase): involved in, IMP PMID:26152302; IBA
